Organism: Nakaseomyces glabratus CBS 138
Source: Gene Ontology annotations
Aspect: molecular function
Evidence codes: IMP mutant phenotype

Genes annotated directly (1):
- TPO4 (Tpo4p): enables, IMP PMID:33573089

GO term: polyamine transmembrane transporter activity
Enables the transfer of polyamines, organic compounds containing two or more amino groups, from one side of a membrane to the other.
Identifier: GO:0015203
Parent terms: is a transmembrane transporter activity
